Organism: Mus musculus
Source: Gene Ontology annotations
Aspect: biological process
Evidence codes: IEA electronic annotation; ISO sequence orthology

Genes annotated directly (1):
- Malsu1 (mitochondrial assembly of ribosomal large subunit 1): involved in, IEA; ISO

GO term: negative regulation of mitochondrial translation
Any process that stops, prevents, or reduces the frequency, rate or extent of the chemical reactions and pathways resulting in the formation of proteins by the translation of mRNA in a mitochondrion.
Identifier: GO:0070130
Synonyms: negative regulation of mitochondrial protein anabolism; negative regulation of mitochondrial protein biosynthesis; negative regulation of mitochondrial protein formation; negative regulation of mitochondrial protein synthesis
Parent terms: is a negative regulation of translation; is a regulation of mitochondrial translation
Regulates: negatively regulates mitochondrial translation
